i-kappab/nf-kappab complex
Homo sapiens, Harmonizome dataset COMPARTMENTS Text-mining Protein Localization Evidence Scores

A protein complex containing an inhibitory-kappaB (I-kappaB/IKB) protein and one or more copies of an NF-kappaB protein. In the resting state, NF-kappaB dimers are bound to I-kappaB proteins, sequestering NF-kappaB in the cytoplasm. (Gene Ontology, GO_0033256)

Set type: cellular component
Association: protein-cellular component associations from automated text-mining of biomedical literature
Measurement: association by text-mining

Genes (41):
- NFKBIA (NFKB inhibitor alpha)
- IKBKB (inhibitor of nuclear factor kappa B kinase subunit beta)
- SNRPB2 (small nuclear ribonucleoprotein polypeptide B2)
- ZBTB24 (zinc finger and BTB domain containing 24)
- NEK3 (NIMA related kinase 3)
- NFKBIB (NFKB inhibitor beta)
- NFKBIE (NFKB inhibitor epsilon)
- HSPA6 (heat shock protein family A (Hsp70) member 6)
- MAP3K1 (mitogen-activated protein kinase kinase kinase 1)
- CHRM3 (cholinergic receptor muscarinic 3)
- BAG4 (BAG cochaperone 4)
- MAP4K1 (mitogen-activated protein kinase kinase kinase kinase 1)
- TNF (tumor necrosis factor)
- RAD54B (RAD54 homolog B)
- MAPK8 (mitogen-activated protein kinase 8)
- JUN (Jun proto-oncogene, AP-1 transcription factor subunit)
- TLR5 (toll like receptor 5)
- IL1B (interleukin 1 beta)
- RELA (RELA proto-oncogene, NF-kB subunit)
- HOXA1 (homeobox A1)
- BTRC (beta-transducin repeat containing E3 ubiquitin protein ligase)
- MAP3K7 (mitogen-activated protein kinase kinase kinase 7)
- MUC2 (mucin 2, oligomeric mucus/gel-forming)
- REL (REL proto-oncogene, NF-kB subunit)
- TRAF2 (TNF receptor associated factor 2)
- TRAF6 (TNF receptor associated factor 6)
- SELE (selectin E)
- ICAM1 (intercellular adhesion molecule 1)
- SLC7A11 (solute carrier family 7 member 11)
- TLR6 (toll like receptor 6)
- AKT1 (AKT serine/threonine kinase 1)
- HRH1 (histamine receptor H1)
- RPS6KA5 (ribosomal protein S6 kinase A5)
- VCAM1 (vascular cell adhesion molecule 1)
- CCL2 (C-C motif chemokine ligand 2)
- IRAK1 (interleukin 1 receptor associated kinase 1)
- TLR4 (toll like receptor 4)
- F3 (coagulation factor III, tissue factor)
- TLR2 (toll like receptor 2)
- AGTR1 (angiotensin II receptor type 1)
- PLIN2 (perilipin 2)
